Organism: Sus scrofa
Source: Gene Ontology annotations
Aspect: biological process
Evidence codes: ISS sequence or structural similarity

Genes annotated directly (2):
- ADCYAP1 (adenylate cyclase activating polypeptide 1): involved in, ISS
- RACK1 (receptor for activated C kinase 1): involved in, ISS

Further genes annotated to more specific terms (1):
- RALGAPA1

GO term: positive regulation of GTPase activity
Any process that activates or increases the activity of a GTPase.
Identifier: GO:0043547
Synonyms: up regulation of GTPase activity; up-regulation of GTPase activity; upregulation of GTPase activity
Parent terms: is a regulation of GTPase activity; is a positive regulation of hydrolase activity
Child terms with annotated genes: activation of GTPase activity (1)
